Transcription factor: CENPT (centromere protein T)
Species: Homo sapiens
Database: ChEA3 tissue library, lymphatic
Content: genes co-expressed with the factor in samples of this tissue

Co-expressed genes (300):
APBB3, FO538757.1, YJU2B, ADCK5, ATG4B, RHOT2, MIGA2, ARRDC1, DPP7, SCRN2, CDK5RAP3, RP13-104F24.3, SPSB3, SDR39U1, CDK10, TAF1C, PAXX, TNFRSF14, GDI1, CHKB, AP5Z1, NPEPL1, SIRT3, FASTK, WASH7P,
ARFGAP1, WASH2P, DPH7, ANAPC2, TELO2, RASSF7, FAHD2CP, CCS, PILRB, PRR14, TRABD, PCED1A, SUPT5H, DXO, TAFAZZIN, IGHMBP2, LIN37, WASH3P, INTS11, METTL26, ZGLP1, SIGIRR, WDR45, TBC1D3L, MAN2C1,
TCIRG1, PLA2G6, ZFTRAF1, LMF2, MVD, DUS3L, PNKP, SLC35H1, KLHL17, E4F1, TMEM175, POLL, IKBKG, MTHFSD, VPS28, DRG2, PRR22, LRRC14, STX10, CIB1, NADSYN1, RAB24, ENGASE, TMUB1, ARF5,
SEPTIN1, NR1H2, AGER, B3GAT3, MCRS1, ZBTB48, TYK2, FAM156B, FAAP100, USP20, ARHGAP4, ZNF524, LUC7L, PPIL2, HDAC10, DDX56, NISCH, ARSA, PGGHG, CCNL2, TRMT2A, CNPPD1, NSUN5P2, TUBGCP6, MTG1,
NME3, BRMS1, LTB4R, REX1BD, WASHC1, PARP10, CTRL, QTRT1, SLC75A1, COQ8B, BCS1L, FBXL6, MICAL1, TBCC, NDUFV1, ULK3, HEXD, CDC37, GAK, ABCA7, DEF6, SLC25A28, GTPBP3, DDX39A, TMEM259,
RANBP3, GDPD3, ATF4, SAP25, RFNG, CHKB-CPT1B, SHFL, VPS16, ZFYVE27, TUBG2, SRRT, KIFC2, RABGGTA, FBXL15, SPOUT1, IP6K2, ZNF513, FAM193B, WASH6P, KAT2A, TCF25, NOXA1, MRPL38, SIRT7, CDPF1,
BIN3, RTEL1, FHIP2B, C1orf159, HDAC6, TMEM86B, CTU2, CPT1B, SUPT7L, WDR6, ABTB1, THAP7, TBC1D10C, ZNF692, ICAM3, ZNF276, INPP5K, ERCC3, MT-CO3, RGL2, RXRB, TMCO4, CCM2, RP11-231C14.4, ARAF,
ANKRD10, GOLGA8B, UCKL1, ARFRP1, USP21, ATP5MC2, ARFGAP2, TAGLN2, ANO9, AC093838.4, IGSF8, CCDC107, CAPS, RANGRF, COG4, PLA2G4B, OXLD1, GSDMD, MUM1, UBE2G2, TBC1D17, LMBR1L, DGCR6L, ZNF266, SNRNP70,
CXXC1, WRAP73, NPRL2, UPK3BL1, NPIPA7, ENTPD6, RPL29, TMEM94, HSD17B8, GLI4, SARS2, RSAD1, RAB4B, CSNK1D, RER1, GPR108, RASSF1, FCSK, PSMG3, POFUT2, TRMT1, NPIPA1, FHIP1B, CDK11A, COX4I1,
NXF1, STXBP2, FBXW5, UBA7, ITPA, OSGEP, USF1, NUDT16L1, GALT, FKBP11, PLCB2, DUS1L, MAPK8IP3, MRPL55, NUP85, EMD, TP53I13, SURF1, CHTF18, ANKRD13D, TRAPPC6A, ABHD14A, DENND1C, DELE1, VARS2,
GTPBP6, GPS1, GPSM3, CDK11B, PIGQ, RPL8, SPG7, DHPS, PEX16, MED15, RP5-1056L3.3, NOC4L, MRPL34, HLA-F, ATAD3B, STX16, SNRPA, SRSF7, ANKS3, MT-CO1, OXA1L, TMEM42, FAU, CRELD1, PSTPIP1,
PRMT7, IKBKB, IDUA, KLHDC4, C6orf136, SH2B1, TMEM198B, STK11IP, TIMM17B, APH1A, TSSC4, CRTC2, MZF1, DHX58, XXCOS-LUCA11.5, HSD17B7P2, CTDSP1, CHMP1A, POLR3GL, RP13-104F24.1, BABAM1, TUBGCP2, TEDC1, FCHSD1, SYCE1L
